Organism: Mus musculus
Source: MSigDB 2026.2.Mm, Mammalian Phenotype Ontology

Members (373):
Rara, Zfp296, Katnal2, Cbfa2t2, Cbx3, Odf4, Cfap43, Fancb, 1700052I22Rik, Brdt, Cyp19a1, Rln1, Pias2, Cdkn2a, Pfn3, Rxrb, Cfap53, Oprm1, Cfap44, Csnk2a2, Bscl2, Qrich2, Gamt, Creb3l4, Spag9,
Brip1, Tbc1d20, Btrc, Fbxo38, Spag11a, Rhox13, Tslrn1, Cip2a, Tnf, Ror2, Poc1b, Arsa, Lrrc56, Spef2, Hip1, Aspm, Cst8, Styxl1, Ces5a, Tssk6, Ube2b, Cenpb, M1ap, Adipor2, Ccdc38,
Tgfb2, Cetn1, Ccdc62, Dnah10, AU040320, Kpna6, Bub1b, Dpep3, Fkbp4, Drc7, Agbl5, Exo1, Hmga2, Gt(ROSA)26Sor, Gba2, Golga2, Fsip2, Iqcg, Gorasp2, Gsk3a, Hsd17b14, Cfap65, Nr5a1, Gmcl1, Mir202,
Trim41, Lztfl1, Aurkb, Spata20, Odf1, Pms2, Tssk3, Agfg1, Nphp4, Sgo2a, Pik3cb, Lrrc46, Celf3, Lhcgr, Tspyl5, Lmna, Cfap70, Ccnd2, Henmt1, Epb41l2, Lrat, Tbc1d21, Taf4b, Fsip1, Fanci,
Dnhd1, Dcun1d1, Pum1, Spink2, Dynlt2a1, Fbxo7, Ct55, Dazl, Meikin, Npepps, Spata6, Cadm1, Egr1, Usp42, Tmprss12, Rimklb, Prss21, Vdr, Arhgdia, Rnf8, Bcl6, Map3k4, Slc26a4, Ica1l, Ppm1d,
E2f6, Cmtm4, Ndufa13, Gnrhr, Tusc2, Lin28a, Cep131, Upk1a, Rimbp3, Gk2, Cstf2t, Capza3, Cep78, Kcng4, Galntl5, Csf1r, Pramel1, Tsn, Knstrn, Wdr62, Sox2, Rpl39l, Mcm9, Lipe, Tmem232,
H1f7, Septin12, Adgrg2, Atat1, Ptp4a2, Vps54, Rad51ap2, Ube3a, Dzip1, Cfap119, Ppp1cc, Katnb1, Cep128, Fshb, Emc10, Gtsf1, Fam170a, Agpat3, Cnih4, Armc3, Spata16, Zglp1, Tent5c, Nfe2l2, Spag4,
Egr4, Kdm3a, Hsf2bp, Kcnj6, Tppp2, Eno4, Actl7b, Cfap54, Hspa4l, Ccer1, Fancd2, Adad1, Polg, Fshr, Mycbpap, Spem2, Kdm2b, Akap9, Prr19, Txnrd3, Reep6, Cfap206, Ybx3, Arrdc5, Cdc14a,
Ap1g1, Cd59b, Zdhhc19, Nkd1, Mlh1, Ccdc181, Jund, Sirt1, 4930590J08Rik, Zcchc8, Mkrn2, Rnf216, Ndrg3, Csf1, Lrguk, Ccdc157, Spag16, Cabcoco1, Ak7, 4930463O16Rik, Mrnip, Armc2, Kit, Pfdn5, Fbxo24,
Hoatz, Ubr2, Elapor1, Ehd4, Etv5, Catsperd, Selenov, Insl6, Dlec1, Vhl, Tarbp2, Zbtb16, Gja1, Bmi1, Slx4, Akap4, Zfp42, Cfap57, Ago4, Cfap58, Ccne2, Usp26, Tex19.1, Rad51c, Spag17,
Mfsd14a, Cul4a, Mast4, Iqch, Cby3, Scn8a, Hsf2, Cnot7, Npc1, Guf1, Gykl1, Mdc1, Katnal1, Exo5, Adgb, Ccdc146, Camk4, Tex38, Xkr8, Nxf2, Ttll9, Ccdc34, Dcaf17, Phf13, Tbpl1,
Mex3b, Six5, Asb17, Rnf138, Inpp5b, Hipk4, Galnt3, Ythdf2, Ccin, Ccdc178, Sms, Nphp1, Cyct, Mlx, Actrt3, Pick1, Fancc, Ggt1, Zmym3, Tulp2, Usp1, Eqtn, Hadh, Tent5d, Cfap91,
Dnah2, Osbp2, Immp2l, Man2a2, Fyn, Ccna1, Ddhd1, Mfsd6l, Mns1, Saysd1, Golga3, Baz1a, Alkbh5, Vps13b, Agtpbp1, Rfwd3, Cfap61, Hspa4, Nsun2, Kctd13, Ankrd31, Cdk4, Dynlt2b, Taf7l, Akt1,
Fhl5, Spata2, Cpeb1, Meig1, Cdkn2d, Zfx, Brwd1, Fancl, Drc1, Rabl2, Xpo4, Slc25a28, Strbp, Sox3, Shcbp1l, Prnd, Abca1, Apob, Nr2c2, Crem, Dnaja1, Arl4a, Axdnd1, Lancl1, Adamts2,
Bcorl1, Ing2, Dnah17, Chtf18, Cry1, Cibar1, Ttll1, Ar, Chd5, Rsph1, Qki, Herc2, Rapgef6, Sh2b1, Plp1, Arl2bp, Bub1, Hbs1l, Sun3, Orai1, Ccdc183, Prdx4, Esr1

Gene list: MP_OLIGOZOOSPERMIA
reduced concentration of spermatozoa in the cauda epididymis or seminal fluid
Exact source: MP:0002687
